Disease: hereditary spastic paraplegia 8
Species: Rattus norvegicus
Database: Rat Genome Database disease ontology annotations
Description: A hereditary spastic paraplegia that has material basis in mutation in the KIAA0196 gene on chromosome 8q24.
Identifier: DOID:0110823
Synonyms: autosomal dominant spastic paraplegia 8; autosomal dominant spastic paraplegia type 8; spastic paraplegia 8; spastic paraplegia type 8; SPG 8; SPG8
Parent terms: is a autosomal dominant disease; is a hereditary spastic paraplegia
Evidence codes: ISO sequence orthology

Genes annotated directly (5):
- Tbk1 (TANK-binding kinase 1): ISO from ClinVar PMID:25741868
- Setbp1 (SET binding protein 1): ISO from ClinVar PMID:25741868
- Nsd1 (nuclear receptor binding SET domain protein 1): ISO from ClinVar PMID:25741868
- Washc5 (WASH complex subunit 5): ISO from CTD; ISO from OMIM; ISO from ClinVar PMID:10797436
- Dnm1l (dynamin 1-like): ISO from ClinVar PMID:25741868
